Relations of Homo sapiens EMC9 in curated interaction databases, through Pathway Commons

EMC9 interacts with AIMP1 (BioGRID) [PMID 35271311]; ALYREF (BioGRID) [PMID 35271311]; CCDC47 (BioGRID) [PMID 35271311]; DARS1 (BioGRID) [PMID 35271311]; DDX17 (BioGRID) [PMID 35271311]; DDX39B (BioGRID) [PMID 35271311]; DDX5 (BioGRID) [PMID 35271311]; DDX6 (BioGRID) [PMID 35271311]; DHX9 (BioGRID) [PMID 35271311]; DNAJC25 (BioGRID) [PMID 33957083]; EI24 (BioGRID) [PMID 35271311]; EIF2S2 (BioGRID) [PMID 35271311]; EIF3A (BioGRID) [PMID 35271311]; EIF3B (BioGRID) [PMID 35271311]; EIF3C (BioGRID) [PMID 35271311]; EIF3CL (BioGRID) [PMID 35271311]; EIF3G (BioGRID) [PMID 35271311]; EIF3H (BioGRID) [PMID 35271311]; EIF3J (BioGRID) [PMID 35271311]; EIF3K (BioGRID) [PMID 35271311]; EIF3L (BioGRID) [PMID 35271311]; EIF4G1 (BioGRID) [PMID 35271311]; EMC1 (IntAct/BioGRID) [PMID 28514442, 32439656, 33961781, 35271311]; EMC10 (IntAct/BioGRID) [PMID 28514442, 32439656, 33961781]; EMC2 (IntAct/BioGRID/HPRD) [PMID 16189514, 22119785, 25416956, 26186194, 27342126, 28514442 and 4 more].
EMC9 interacts with EMC3 (IntAct/BioGRID) [PMID 22119785, 28514442, 32439656, 33961781, 35271311]; EMC4 (IntAct/BioGRID) [PMID 28514442, 32439656, 33961781, 35271311]; EMC6 (IntAct/BioGRID) [PMID 28514442, 32439656, 33961781]; EMC7 (IntAct/BioGRID) [PMID 22119785, 28514442, 32439656, 33961781, 35271311]; EMC8 (IntAct) [PMID 32439656]; ENAH (BioGRID) [PMID 35271311]; EPRS1 (BioGRID) [PMID 35271311]; EZR (BioGRID) [PMID 35271311]; GATAD2B (BioGRID) [PMID 35271311]; GLRX3 (BioGRID) [PMID 35271311]; GLUD1 (BioGRID) [PMID 35271311]; GNL3 (BioGRID) [PMID 35271311]; H2AC18 (BioGRID) [PMID 35271311]; H2AC19 (BioGRID) [PMID 35271311]; HCFC1 (BioGRID) [PMID 35271311]; HDLBP (BioGRID) [PMID 35271311]; HNF4A (BIND) [PMID 14988562]; HNRNPC (BioGRID) [PMID 35271311]; HNRNPK (BioGRID) [PMID 35271311]; HNRNPM (BioGRID) [PMID 35271311]; HNRNPU (BioGRID) [PMID 35271311]; HP1BP3 (BioGRID) [PMID 35271311]; ILF3 (BioGRID) [PMID 35271311]; KARS1 (BioGRID) [PMID 35271311]; KTN1 (BioGRID) [PMID 35271311].
EMC9 interacts with LARS1 (BioGRID) [PMID 35271311]; MAP4 (BioGRID) [PMID 35271311]; MARS1 (BioGRID) [PMID 35271311]; MATR3 (BioGRID) [PMID 35271311]; MMGT1 (IntAct/BioGRID) [PMID 22119785, 28514442, 32439656, 33961781]; MTA2 (BioGRID) [PMID 35271311]; MYH9 (BioGRID) [PMID 35271311]; NACA (BioGRID) [PMID 35271311]; NPM1 (BioGRID) [PMID 35271311]; NUMA1 (BioGRID) [PMID 35271311]; NUP50 (BioGRID) [PMID 35271311]; OGA (IntAct/BioGRID) [PMID 28514442, 33961781]; OTULINL (BioGRID) [PMID 31056421]; PABPC1 (BioGRID) [PMID 35271311]; PABPC4 (BioGRID) [PMID 35271311]; PABPN1 (BioGRID) [PMID 35271311]; PDCD4 (BioGRID) [PMID 35271311]; PLAA (BioGRID) [PMID 35271311]; PRMT1 (BioGRID) [PMID 35271311]; PRPF19 (BioGRID) [PMID 35271311]; PRPF6 (BioGRID) [PMID 35271311]; PRPS1L1 (BioGRID) [PMID 35271311]; PRRC2C (BioGRID) [PMID 35271311]; PSMC6 (BioGRID) [PMID 35271311]; PSMD3 (BioGRID) [PMID 35271311].
EMC9 interacts with RACK1 (BioGRID) [PMID 35271311]; RARA (BioGRID) [PMID 35271311]; RARS1 (BioGRID) [PMID 35271311]; RBMX (BioGRID) [PMID 35271311]; RPL10 (BioGRID) [PMID 35271311]; RPL10A (BioGRID) [PMID 35271311]; RPL11 (BioGRID) [PMID 35271311]; RPL12 (BioGRID) [PMID 35271311]; RPL13 (BioGRID) [PMID 35271311]; RPL13A (BioGRID) [PMID 35271311]; RPL14 (BioGRID) [PMID 35271311]; RPL15 (BioGRID) [PMID 35271311]; RPL17 (BioGRID) [PMID 35271311]; RPL18 (BioGRID) [PMID 35271311]; RPL18A (BioGRID) [PMID 35271311]; RPL19 (BioGRID) [PMID 35271311]; RPL21 (BioGRID) [PMID 35271311]; RPL22 (BioGRID) [PMID 35271311]; RPL23 (BioGRID) [PMID 35271311]; RPL23A (BioGRID) [PMID 35271311]; RPL24 (BioGRID) [PMID 35271311]; RPL27 (BioGRID) [PMID 35271311]; RPL27A (BioGRID) [PMID 35271311]; RPL28 (BioGRID) [PMID 35271311]; RPL29 (BioGRID) [PMID 35271311].
EMC9 interacts with RPL3 (BioGRID) [PMID 35271311]; RPL30 (BioGRID) [PMID 35271311]; RPL31 (BioGRID) [PMID 35271311]; RPL32 (BioGRID) [PMID 35271311]; RPL34 (BioGRID) [PMID 35271311]; RPL35A (BioGRID) [PMID 35271311]; RPL36 (BioGRID) [PMID 35271311]; RPL37A (BioGRID) [PMID 35271311]; RPL38 (BioGRID) [PMID 35271311]; RPL39 (BioGRID) [PMID 35271311]; RPL4 (BioGRID) [PMID 35271311]; RPL5 (BioGRID) [PMID 35271311]; RPL6 (BioGRID) [PMID 35271311]; RPL7 (BioGRID) [PMID 35271311]; RPL7A (BioGRID) [PMID 35271311]; RPL8 (BioGRID) [PMID 35271311]; RPL9 (BioGRID) [PMID 35271311]; RPL9P7 (BioGRID) [PMID 35271311]; RPL9P8 (BioGRID) [PMID 35271311]; RPLP0 (BioGRID) [PMID 35271311]; RPLP1 (BioGRID) [PMID 35271311]; RPLP2 (BioGRID) [PMID 35271311]; RPS12 (BioGRID) [PMID 35271311]; RPS13 (BioGRID) [PMID 35271311]; RPS15A (BioGRID) [PMID 35271311].
EMC9 interacts with RPS16 (BioGRID) [PMID 35271311]; RPS18 (BioGRID) [PMID 35271311]; RPS19 (BioGRID) [PMID 35271311]; RPS2 (BioGRID) [PMID 35271311]; RPS20 (BioGRID) [PMID 35271311]; RPS23 (BioGRID) [PMID 35271311]; RPS24 (BioGRID) [PMID 35271311]; RPS25 (BioGRID) [PMID 35271311]; RPS28 (BioGRID) [PMID 35271311]; RPS3 (BioGRID) [PMID 35271311]; RPS3A (BioGRID) [PMID 35271311]; RPS4X (BioGRID) [PMID 35271311]; RPS5 (BioGRID) [PMID 35271311]; RPS6 (BioGRID) [PMID 35271311]; RPS7 (BioGRID) [PMID 35271311]; RPS8 (BioGRID) [PMID 35271311]; RPS9 (BioGRID) [PMID 35271311]; RPSA (BioGRID) [PMID 35271311]; SAFB2 (BioGRID) [PMID 35271311]; SCN5A (IntAct/BioGRID) [PMID 32296183]; SERPINA10 (BioGRID) [PMID 33961781]; SMC1A (BioGRID) [PMID 35271311]; SNRPE (BioGRID) [PMID 35271311]; SPAG9 (BioGRID) [PMID 35271311]; SRP72 (BioGRID) [PMID 35271311].
EMC9 interacts with ST13 (BioGRID) [PMID 35271311]; ST7 (BioGRID) [PMID 29395067]; STAM (BioGRID) [PMID 35271311]; STAU1 (BioGRID) [PMID 35271311]; TGOLN2 (BioGRID) [PMID 35696571]; TIAL1 (BioGRID) [PMID 35271311]; TMPO (BioGRID) [PMID 35271311]; TMPRSS11B (BioGRID) [PMID 34709727]; TOR1AIP1 (BioGRID) [PMID 35271311]; TRDN (BioGRID) [PMID 33961781]; USO1 (BioGRID) [PMID 35271311]; XRCC5 (BioGRID) [PMID 35271311]; XRCC6 (BioGRID) [PMID 35271311]; YTHDF2 (BioGRID) [PMID 35271311]; ZNF326 (BioGRID) [PMID 35271311].
EMC9 is in a complex with EMC1 (IntAct) [PMID 14681455, 29242231, 32439656, 32459176]; EMC10 (IntAct) [PMID 14681455, 29242231, 32439656, 32459176]; EMC2 (IntAct) [PMID 14681455, 29242231, 32439656, 32459176]; EMC3 (IntAct) [PMID 14681455, 29242231, 32439656, 32459176]; EMC4 (IntAct) [PMID 14681455, 29242231, 32439656, 32459176]; EMC6 (IntAct) [PMID 14681455, 29242231, 32439656, 32459176]; EMC7 (IntAct) [PMID 14681455, 29242231, 32439656, 32459176]; MMGT1 (IntAct) [PMID 14681455, 29242231, 32439656, 32459176].